Transcription factor: lem-2 (LEM protein 2)
Species: Caenorhabditis elegans
Database: TFLink, small- and large-scale evidence

Targets (15):
srh-171, srh-68, txt-6, cutl-25, ebp-3, gsto-3, math-20, oac-48, sri-74, egl-4, fbxa-111, srv-21, ergo-1, fbxa-208, fbxa-151
